Organism: Homo sapiens
Source: Harmonizome dataset PFOCR Pathway Figure Associations 2023
Set type: pathway

Genes (15):
- MSH2 (mutS homolog 2)
- RAD1 (RAD1 checkpoint DNA exonuclease)
- RPA2 (replication protein A2)
- MCM2 (minichromosome maintenance complex component 2)
- FANCD2 (FA complementation group D2)
- RRM2 (ribonucleotide reductase regulatory subunit M2)
- BLM (BLM RecQ like helicase)
- ATM (ATM serine/threonine kinase)
- PCNA (proliferating cell nuclear antigen)
- MDM2 (MDM2 proto-oncogene)
- RRM1 (ribonucleotide reductase catalytic subunit M1)
- BRCA1 (BRCA1 DNA repair associated)
- TINF2 (TERF1 interacting nuclear factor 2)
- HDAC1 (histone deacetylase 1)
- BAD (BCL2 associated agonist of cell death)

Set: PMC2603135__F6
Integrated Bioinformatics for Radiation-Induced Pathway Analysis from Proteomics and Microarray Data (Pathway Figure Optical Character Recognition, )
Study: PMC2603135
Link: https://pfocr.wikipathways.org/figures/PMC2603135__F6.html
